ras
Homo sapiens, Harmonizome dataset Phosphosite Textmining Biological Term Annotations

Set type: biological term
Association: protein-biological term associations by occurrence of biological term in abstracts of publications describing phosphosite on protein
Measurement: association by text-mining

Genes (190):
CDH5, ZAP70, PDGFRA, PLA2G4A, MET, SLAMF1, ELK3, CTNND1, FOSL1, SRC, AKT1, RXRA, NF1, H2AX, SP1, PRKCB, ETV6, CDKN1A, POU1F1, LAT, MAPK8, ESR1, RASGRP1, TP53, LCP2,
MAPKAPK5, GTF2I, PRKCQ, KRAS, BCAR1, MAPK1, MAPK14, PRKDC, ERF, FOXO4, CFL1, GATA6, PRKD1, SH2D3C, MAPT, NDRG1, PHB1, AKT2, MTOR, MAPKAPK2, BRAF, IFI16, IL2RB, EGFR, ARAF,
RAPGEF1, ELK1, PRKCD, RND3, DAB2, BCR, PAK1, CDKN1B, GRB2, STK3, RB1, ALK, STAT5A, CEBPB, PLCG1, MSN, PTPRE, MYL9, PAK4, RASGRP3, PXN, ERBB2, FGFR2, MECOM, SMAD3,
JUN, RASSF1, G3BP1, SSH1, EPHA8, IL6ST, SHC1, PTK2, MAP2K1, PTPRH, LCK, IRS1, MAPK3, RAP1B, EIF2S1, PTPRB, PTPN12, CCNE1, RPS6KB1, NFKBIA, CSK, RICTOR, OTUB1, ATF1, STAT1,
TSC2, FYN, PTPN11, PLD2, SMAD2, CDC73, RASGRF2, ETS2, PIK3R1, DAPP1, MAX, PTPRA, CRK, SYNGAP1, INSR, STAT3, MDM2, PRKCI, NTRK1, APBB1, FGFR1, LRRK2, PRKD3, INPP5D, GAB1,
KIT, ESR2, MAPK7, CD200R1, CREB1, PTPRO, FOS, BAD, KHDRBS1, CRKL, OSTF1, PTK2B, SDC2, CSF2RB, MAP2K2, ABL1, ETS1, PAG1, RRAS, SOS1, RHEB, GSK3B, RPS6, MPL, ATF2,
EIF2AK2, RDX, DOK1, RAP1A, RASA1, FOXO1, NF2, CRYAB, AQP5, VASP, MYB, GSK3A, CSF3R, EZR, CBL, RALA, RAB24, HRAS, CEBPA, RPS6KA1, PRKCZ, RAF1, PRKCA, AFDN, RIN1,
TWIST1, PTPN3, NTRK2, MYC, RPTOR, CCND1, CASP9, KSR1, ARHGAP5, KSR2, KAT5, RET, RASGRF1, CSF1R, PDGFRB
